GO term: endonucleolytic cleavage in ITS1 upstream of 5.8S rRNA from tricistronic rRNA transcript (SSU-rRNA, 5.8S rRNA, LSU-rRNA)
Species: Aspergillus nidulans FGSC A4
Database: Gene Ontology annotations
Description: Endonucleolytic cleavage within Internal Transcribed Spacer 1 (ITS1) upstream of the 5.8S rRNA derived from an originally tricistronic rRNA transcript that contained the Small Subunit (SSU) rRNA, the 5.8S rRNA, and the Large Subunit (LSU) rRNA in that order from 5' to 3' along the primary transcript. In S. cerevisiae, this endonucleolytic cleavage within ITS1 initiates the maturation of the LSU and the 5.8S rRNAs.
Identifier: GO:0000464
Parent terms: is a endonucleolytic cleavage of tricistronic rRNA transcript (SSU-rRNA, 5.8S rRNA, LSU-rRNA); part of maturation of LSU-rRNA from tricistronic rRNA transcript (SSU-rRNA, 5.8S rRNA, LSU-rRNA); part of maturation of 5.8S rRNA from tricistronic rRNA transcript (SSU-rRNA, 5.8S rRNA, LSU-rRNA)
Aspect: biological process
Evidence codes: IEA electronic annotation

Genes annotated directly (3):
- ANIA_02147 (protein rrp5): involved in, IEA
- ANIA_10055 (ribosome biogenesis protein BRX1): involved in, IEA
- dbp7 (putative ATP-dependent RNA helicase): involved in, IEA
